Organism: Homo sapiens
Source: LncTarD

Positively regulated targets (2):
- PHF14 (PHD finger protein 14): Urinary bladder cancer, ceRNA(miR-590), cell proliferation(+);cell invasion(+);epithelial to mesenchymal transition(+); PMID 30940184
- SOX4 (SRY-box transcription factor 4): Osteosarcoma, ceRNA(miR-214-5p), cell proliferation(+);cell invasion(+);epithelial to mesenchymal transition(+); PMID 32311343

Regulator (lncRNA or gene): LINC00612 (long independently transcribed non-coding RNA 612)
